Organism: Homo sapiens
Source: Harmonizome dataset DGIdb Drug Targets 2026
Set type: drug
Association: protein-drug associations by data aggregation and curation
Measurement: association by data aggregation

Genes (7):
CTLA4 KEAP1 MLH1 MSH6 CD274 ALK EGFR

Gene list: TREMELIMUMAB
Link: https://dgidb.org/results?searchType=drug&searchTerms=TREMELIMUMAB
